cholesterol 7-alpha-monooxygenase activity
Gallus gallus, Gene Ontology annotations

Catalysis of the reaction: cholesterol + O2 + reduced [NADPH--hemoprotein reductase] = 7alpha-hydroxycholesterol + H+ + H2O + oxidized [NADPH--hemoprotein reductase].

Identifier: GO:0008123
Synonyms: cholesterol 7-alpha-hydroxylase activity
Parent terms: is a steroid 7-alpha-hydroxylase activity; is a oxidoreductase activity, acting on paired donors, with incorporation or reduction of molecular oxygen, reduced flavin or flavoprotein as one donor, and incorporation of one atom of oxygen
Aspect: molecular function
Evidence codes: IBA biological aspect of ancestor; IEA electronic annotation

Genes annotated directly (1):
- CYP7A1 (cytochrome P450 family 7 subfamily A member 1): enables, IEA; IBA
